Gene list: MP_ABNORMAL_PHARYNGEAL_POUCH_MORPHOLOGY
Species: Mus musculus
Database: MSigDB 2026.2.Mm, Mammalian Phenotype Ontology
Description: any structural anomaly of the balloonlike diverticulae of the embryonic pharyngeal endoderm that line the inside of the branchial arches; these paired endodermal evaginations develop in a craniocaudal sequence between the branchial arches, e.g. pouch 1 lies between arches 1 and 2; in mammals, there are four well-developed pairs of pouches (the fifth and sixth pair is vestigial or absent); the pouch endoderm reaches the branchial groove ectoderm to form the double-layer branchial membranes that separate them
Exact source: MP:0006031

Members (11):
- Aldh1a2 (aldehyde dehydrogenase family 1, subfamily A2)
- Arpc1a (actin related protein 2/3 complex, subunit 1A)
- Chrd (chordin)
- Eya1 (EYA transcriptional coactivator and phosphatase 1)
- Foxi3 (forkhead box I3)
- Hoxa3 (homeobox A3)
- Pax3 (paired box 3)
- Pax9 (paired box 9)
- Ripply3 (ripply transcriptional repressor 3)
- Tbx1 (T-box 1)
- Zmym2 (zinc finger, MYM-type 2)
